Organism: Drosophila melanogaster
Source: FlyEnrichr library GO Biological Process GeneRIF Predicted zscore
Set type: genes predicted for the term from their co-expression with genes already linked to it

Genes (64):
GluClalpha, Ir84a, oc, flfl, Calx, Dab, syd, shakB, unc80, Pbp45, Piezo, CycC, DCTN1-p150, Srrm1, RyR, Spc25, Fife, cac, Gas41, Hr4, fzy, Sf3b5, Or49a, Nmdar1, Spt5,
sli, trbl, Mmp2, slo, EndoA, Or83c, Letm1, hppy, ftz-f1, NaCP60E, sdk, CSN8, LIMK1, bs, tutl, icln, Axn, sca, RhoGAP100F, boss, Ca-alpha1D, okr, CanA1, na, ix,
Rdl, su(Hw), DMAP1, pyd, oxt, PQBP1, Khc-73, nompC, ssx, ras, slx1, pasha, Vav, HP4

Set: histone deubiquitination (GO:0016578)
